Organism: Rattus norvegicus
Source: Alliance of Genome Resources disease annotations
Evidence codes: IEA electronic annotation

Associated genes (1):
- Ggcx (gamma-glutamyl carboxylase): implicated via orthology, IEA based on GGCX (Hsa)

Disease: combined deficiency of vitamin K-dependent clotting factors 1
A hereditary combined deficiency of vitamin K-dependent clotting factors that has material basis in homozygous or compound heterozygous mutation in the GGCX gene on chromosome 2p11.2.
Identifier: DOID:0112173
Synonyms: Factors II, VII, IX, And X, Combined Deficiency Of; Familial Multiple Coagulation Factor Deficiency III; FMFD III; Glutamic Acid, Deficient Gamma-Carboxylation Of; MCFD3; Multiple Coagulation Factor Deficiency III
Parent terms: is a autosomal recessive disease; is a hereditary combined deficiency of vitamin K-dependent clotting factors
